Organism: Homo sapiens
Source: Enrichr library huMAP
Set type: proteins that physically interact with the named protein or belong to its complex
Resource: http://proteincomplexes.org/

Genes (10):
PAAF1 PSMC2 PSMC3 PSMD12 PSMD13 PSMD14 PSMD2 PSMD3 PSMD4 PSMD5

Gene list: PSMC1
